Set: SNU2535
Species: Homo sapiens
Database: Harmonizome dataset DepMap CRISPR Gene Dependency
Description: Lung Adenocarcinoma cell line (Cancer Dependency Map)
Link: https://depmap.org/portal/cell_line/ACH-002531
Set type: cell line
Association: gene-cell line associations by sensitivity of cell line to gene knockdown
Measurement: relative cell proliferation

Genes (334):
MEGF8, ARRDC3, EML4, ZMPSTE24, FBXO10, HSPB2, JHY, BMP4, AMBN, RARG, ATG4C, ZBTB46, ITGA5, USP15, LMBRD2, CSNK1D, ADCY3, ZNF155, MAPK6, OR5B2, ARHGAP23, BRWD3, TCEA3, STXBP1, HORMAD2,
OXGR1, HDAC7, MYL6B, HELZ2, ADAMTS12, PCBP3, CES3, MTR, IQGAP1, SGIP1, NKX2-1, C5, RAB42, OR2B11, MMACHC, UPK3A, CCDC121, PRSS50, LRRC14B, PEBP4, ITGA3, GAB1, TMEM253, ZC4H2, VENTX,
ELF3, KDM1B, PDE4A, OSBPL2, MELTF, PBDC1, EPHA3, ESAM, TAS1R1, ST8SIA4, FREY1, TAS1R2, RPS6KL1, RNF38, GZMB, RCBTB2, TFF1, GXYLT2, SEMA6B, PPP6R2, ELF2, GORASP1, TRIP12, KMT2E, RHOXF2,
E2F2, DMP1, MCEMP1, FADS2, UGT3A2, VRTN, SCN3B, RREB1, HOOK1, RFPL3, ZNF225, LEFTY1, NHLRC4, KIDINS220, TFF3, AHRR, ANKRD61, ZNF20, LRRC7, ARMCX6, RNF223, ZFYVE28, SPANXN3, EGR3, PDZD2,
FIBIN, PPP5C, TMEM201, SP3, EDC3, BPIFA2, PDZK1IP1, OR7C2, TIGD7, AK1, SP7, PROZ, TSC1, PRSS12, ABHD12B, FAM151B, CD101, MAP3K13, SMIM14, TGIF1, BBS9, TUBB4A, NPR2, AP5S1, CCDC180,
CLDN16, ZNF138, ACR, P3H2, FREM3, RPGRIP1, ZFAND6, OR10G2, FAAH, UIMC1, CTRB1, ZBTB43, CYP17A1, PWWP3A, TSSK4, BPNT1, OTOS, CWH43, TNNI2, CR1L, OOEP, SLC2A7, PLA2G12A, PKP2, SEL1L3,
STAT3, ZNF169, KDF1, KRT6A, OGFR, DIS3L2, SLC37A2, ALDH18A1, TSPAN31, TIAL1, ZNF654, C11orf21, NPC1, KRT71, RCAN1, SYT9, E2F1, CATSPER2, MDM4, FBXO33, ZNF674, ATP7A, ZBTB5, INS, ELOVL3,
SH3BP4, JMY, USP54, ITGB1, ATG4B, NEU2, NONO, PHF14, MCRIP1, STRBP, HERC2, SENP2, FAM167A, SIAH3, SPATA6, AQP12B, LGALS9C, DMRTA2, UAP1, KRT79, RPL22L1, GRIN2D, CDC25B, TOMM5, CBX5,
SLC26A1, CNOT7, RABL2B, TPST1, TLE1, ANK3, CCNI, OR10A4, ZMYND15, PLD4, ZFAND5, RAI1, SLC7A9, PRB2, ZNF226, MTRR, DIP2A, PARN, ANKRD24, HINT2, SEMA4G, SOX18, TMEM109, EPHA1, TNFAIP2,
CRTAC1, SLC15A1, DPY19L2, VCPIP1, ELK3, OR2M7, PCDHA7, EXOC3L4, EIF4E3, PAM, TPM2, FSIP2, TMEM213, XPR1, RBIS, C1QTNF6, PNMA8A, TCEAL5, CEP170B, NMUR1, ZFYVE16, ZNF699, PCDH9, OR7G3, OR2L5,
TSC22D3, FANK1, ARFGAP1, TUBB3, SLC43A2, TH, PICALM, TP53I3, MROH1, FABP12, NSD1, PALD1, ZCCHC2, SCNN1D, FLOT1, PPP2R5C, BCAT2, ZNF680, FRG2C, CCNG2, LCE3D, MYH7, SMOX, PPDPF, KCNJ4,
GPR68, CCDC89, PTPRR, ZNF24, ACCSL, NAB2, RAX, CSAG1, RFFL, LURAP1, EPB41L5, GRHL2, AGAP2, WDR93, PLEKHG4, SLC6A6, SNTA1, SP110, IL37, FKBP10, TAC3, MSLN, SGPP1, OR2S2, TAB3,
RBM23, CDHR1, UXS1, PF4, TOP1MT, LDLR, KRT5, CRYZL1, C1QA, SLC22A17, ATP6V1B1, BACH1, TM2D1, C1orf198, DDIT4, NFE2L2, KRT76, PSME2, CHRNA9, CPXCR1, PLEK, ANXA10, SLC2A13, PROK2, CCDC88B,
OR13D1, VSIG8, PIP4P2, SLC6A8, DLG5, FBP2, TTC31, AMBRA1, PDK2
